# ANGIOGENESIS INHIBITOR

Organism: Homo sapiens
Source: DGIdb

Targets (12):
- FGF2 (fibroblast growth factor 2): NCI
- ANPEP (alanyl aminopeptidase, membrane): NCI
- MDM2 (MDM2 proto-oncogene): NCI
- FCGR3B (Fc gamma receptor IIIb): NCI
- TCIM (transcriptional and immune response regulator): NCI
- AGT (angiotensinogen): NCI
- FCGR3A (Fc gamma receptor IIIa): NCI
- CALR (calreticulin): NCI
- PIK3CA (phosphatidylinositol-4,5-bisphosphate 3-kinase catalytic subunit alpha): NCI
- CCL21 (C-C motif chemokine ligand 21): NCI
- ITGA2B (integrin subunit alpha 2b): NCI
- GLS (glutaminase): NCI
